Organism: Mus musculus
Source: Mouse Genome Informatics, Mammalian Phenotype annotations of single-gene genotypes

Genes whose perturbation gives this phenotype (3):
- Folr1 (folate receptor alpha): Folr1<tm1Fnn>/Folr1<tm1Fnn> PMID:10508523
- Stk11 (serine/threonine kinase 11): Stk11<tm1Tpm>/Stk11<tm1Tpm> PMID:11509733; Stk11<tm2.1Tpm>/Stk11<tm2.1Tpm> PMID:11509733
- Zeb2 (zinc finger E-box binding homeobox 2): Zeb2<tm1.2Yhi>/Zeb2<tm1.2Yhi> PMID:12522767

Phenotype: absent first pharyngeal arch
absence of the structure of the first arch which contributes to development of mastication muscles, maxilla, mandible, incus, malleus, Meckel's cartilage, trigeminal nerve, and maxillary artery
Identifier: MP:0006342
Synonyms: absent first branchial arch
Parent terms: is a absent pharyngeal arches; is a abnormal first pharyngeal arch morphology
